# immunodeficiency 128

Organism: Drosophila melanogaster
Source: Alliance of Genome Resources disease annotations
Evidence codes: IEA electronic annotation

A T cell, B cell, and NK cell deficiency that is characterized by the onset of recurrent bacterial and viral infections in the first year of life and that has material basis in homozygous mutation in the COPG1 gene on chromosome 3q21.

Associated genes (1):
- gammaCOP (Coat Protein (coatomer) gamma): implicated via orthology, IEA based on COPG1 (Hsa)

Identifier: DOID:0061093
Synonyms: IMD128
Parent terms: is a autosomal recessive disease; is a T cell, B cell, and NK cell deficiency
